# phosphatidylinositol metabolic process

Organism: Drosophila melanogaster
Source: Gene Ontology annotations
Aspect: biological process
Evidence codes: IBA biological aspect of ancestor; IEA electronic annotation; IMP mutant phenotype

The chemical reactions and pathways involving phosphatidylinositol, any glycophospholipid in which a sn-glycerol 3-phosphate residue is esterified to the 1-hydroxyl group of 1D-myo-inositol.

Genes annotated directly (7):
- rdgB (retinal degeneration B): involved in, IMP PMID:3129419
- Sac1 (Sac1 phosphatase): involved in, IMP PMID:23492670
- 5PtaseI (Inositol polyphosphate-5-phosphatase type I): involved in, IMP PMID:15322119
- Plc21C (Phospholipase C at 21C): involved in, IBA
- Vap33 (VAMP-associated protein 33kDa): involved in, IMP PMID:23492670
- sl (small wing): involved in, IBA; IEA
- norpA (no receptor potential A): involved in, IMP PMID:3129419; IBA

Genes annotated directly: involved in, IEA (4):
- fab1 (fab1 kinase)
- PIP4K (Phosphatidylinositol 5-phosphate 4-kinase)
- sktl (skittles)
- PIP5K59B (Phosphatidylinositol 4-phosphate 5-kinase 59B)

Further genes annotated to more specific terms (28):
- CG6707 (uncharacterized protein)
- Ipp (Inositol polyphosphate 1-phosphatase)
- CG15743 (uncharacterized protein)
- Synj (Synaptojanin)
- CG17029 (uncharacterized protein)
- Pten (Phosphatase and tensin homolog)
- mtm (myotubularin)
- CG7789 (uncharacterized protein)
- Ocrl (Oculocerebrorenal syndrome of Lowe)
- Pis (Phosphatidylinositol synthase)
- rdgA (retinal degeneration A)
- CG9389 (uncharacterized protein)
- CG9784 (uncharacterized protein)
- FIG4 (FIG4 phosphoinositide 5-phosphatase)
- sp3 (spermathreecae)
- CG5026 (uncharacterized protein)
- CG6805 (uncharacterized protein)
- CG17027 (uncharacterized protein)
- Mtmr6 (Myotubularin related protein 6)
- CG17026 (uncharacterized protein)
- CG6051 (uncharacterized protein)
- frj (farjavit)
- CG9391 (uncharacterized protein)
- CG14411 (uncharacterized protein)
- INPP5E (Inositol polyphosphate 5-phosphatase E)
- CG5608 (uncharacterized protein)
- CG17028 (uncharacterized protein)
- CG3632 (uncharacterized protein)

Identifier: GO:0046488
Synonyms: phosphatidylinositol metabolism; phosphoinositide metabolic process; phosphoinositide metabolism; PtdIns metabolic process; PtdIns metabolism
Parent terms: is a glycerophospholipid metabolic process
Child terms with annotated genes: phosphatidylinositol biosynthetic process (6); phosphatidylinositol dephosphorylation (26)
